Organism: Homo sapiens
Source: ChEA3 tissue library, prostate
Content: genes co-expressed with the factor in samples of this tissue

Co-expressed genes (300):
JUNB, SOCS3, GADD45B, ZFP36, FOSL2, FOS, DUSP1, ARID5A, JUND, EGR1, RHOB, KLF4, BTG2, CEBPD, C11orf96, FOSB, NR4A1, JUN, PER1, KLF2, ATF3, PER2, ADAMTS4, BHLHE40, CRISPLD2,
EGR3, NR4A3, MIDN, GTPBP1, BCL3, TEAD3, SRF, ITPKC, PPP1R15A, NR4A2, IRF1, EGR2, SLC25A25, CYTH1, HIC1, ZFP36L2, SELE, CH507-42P11.8, TRIB1, BCL6, CX3CL1, MAFK, ZSCAN18, KDM6B, MYO15B,
EVA1C, TNS1, PLEKHO2, CRY2, A4GALT, FBXO32, NFATC1, PLEKHM1P1, ZNF331, PIM3, IL4R, TEP1, CD93, ITGA5, EMILIN1, AUTS2, ZHX2, KLF9, AKNA, RGS12, TRANK1, NFIL3, CSRP1, RASD1, COL27A1,
PLEKHG2, SOCS2, SAMD4B, FGFR1, SHC2, RBPMS, SNED1, MIDEAS, STAT3, LARGE1, NDEL1, TSC22D2, OSM, FES, LTBP4, MTMR3, PHLDB3, CNN1, PLIN4, SLC12A4, SPRY1, EMP1, PHF1, CCN2, GAK,
LENG8, FZD7, TAGLN, ADCY5, ZNF516, PALLD, PTGIS, MEF2D, FOXF1, ITPRIP, SNRNP70, MMP19, EPAS1, FAM107A, SEMA4C, BOC, ADGRA2, DTX2P1, KLHL29, COL4A4, KIF13B, INSR, PNRC1, TP53INP2, SLC2A3,
BICRA, CIITA, CACNA1C, NLRC5, BBS5, SLC27A1, NFKBID, NFKBIZ, PARM1, JPH2, STAT6, ADAM33, SLC8B1, SVIL, MYOCD, SPEG, HDAC4, DENND2B, FURIN, BCL2, MYH11, MYLK, SYNPO2, TACC2, SATB1,
PML, KSR1, FRMD4B, WHRN, APOLD1, HLA-E, TTLL3, SUSD6, TGFB3, CREB3L1, MAML2, SYNE1, GPRASP1, NFATC2, SMTN, EXD3, CBX7, COL4A3, ITPKB, ZBTB4, PNPLA7, TSHZ3, SMG6, RP11-192H23.4, THSD4,
ICOSLG, SYTL4, PPP1R12B, HSPB8, ANO7, SLC22A20P, COL14A1, RREB1, IER2, TUBGCP6, CCDC9, MLLT6, ADAMTS9, FBLN1, ZSWIM4, FHIP2B, CCN1, GALNT17, METTL21A, GLB1L3, TRAPPC12, PIM1, CACNA1H, SNX33, ACACB,
KANK1, IRS2, USP36, TNXB, CGNL1, GARRE1, TSC22D1, CUX2, MAN2C1, TOB2, ATXN1, TNRC18, MYO1F, EBF4, ITGAX, BICDL2, KMT2B, PDZRN3, URB1, KMT2D, GREB1, SHROOM4, GTF2IRD2B, SETBP1, ETS2,
NEDD9, ZNF655, RP11-216M21.1, MRNIP, ITIH5, PCSK7, DAAM2, SLC22A23, KANSL3, TIMP3, LPAR6, IQCN, ZNF423, KLF6, SORBS1, GABBR1, EFCAB12, RND1, KDM4B, SGSM2, NECTIN2, PHLDB1, TIPARP, RPL29P14, SIDT2,
NLRP1, MEIS3, PPP1R13B, PIGL, PIP5K1C, ELN, JPH4, FNBP1, DACT1, ACTG2, PLAGL1, MECP2, BCAS1, COL16A1, MYO9B, SIK1, PHF21B, TCF7, SH3TC1, ZFP36L1, PKD1P6, NOTCH4, ROR2, PIEZO2, MNT,
MZF1, C15orf40, SYT7, EVC, ARHGEF17, KIAA0513, PKD1, STAT5B, ZNF274, TBC1D8, IL1R1, IRGQ, GAS1, LIF, FILIP1L, CREBBP, AASS, DNAH1, TRIM56, LRP1, DPH1, SDK2, MAPK8IP3, CYBC1, COL22A1

Transcription factor: CSRNP1 (cysteine and serine rich nuclear protein 1)
